iron-sulfur cluster chaperone activity
Candidozyma auris, Gene Ontology annotations

Binding to an iron-sulfur cluster and delivering it to an acceptor molecule.

Identifier: GO:0140132
Synonyms: iron-sulfur cluster carrier activity
Parent terms: is a metallochaperone activity
Aspect: molecular function
Evidence codes: IEA electronic annotation

Genes annotated directly (1):
- B9J08_005097: enables, IEA
